Organism: Homo sapiens
Source: miEAA, GO Annotations indirect mature

microRNAs (238):
hsa-miR-548ap-5p, hsa-miR-371a-5p, hsa-miR-548c-5p, hsa-miR-155-3p, hsa-miR-516a-3p, hsa-miR-6734-3p, hsa-miR-493-3p, hsa-miR-4511, hsa-miR-26b-5p, hsa-miR-1304-3p, hsa-miR-675-5p, hsa-miR-181c-5p, hsa-miR-550b-2-5p, hsa-miR-616-5p, hsa-miR-204-5p, hsa-miR-548ae-5p, hsa-miR-152-5p, hsa-miR-6512-3p, hsa-miR-548aq-5p, hsa-miR-3606-5p, hsa-miR-186-5p, hsa-miR-155-5p, hsa-miR-6846-5p, hsa-miR-142-5p, hsa-miR-941,
hsa-miR-5008-5p, hsa-miR-3065-3p, hsa-miR-6890-3p, hsa-miR-548o-5p, hsa-miR-1206, hsa-miR-1271-3p, hsa-miR-106a-5p, hsa-miR-6501-5p, hsa-miR-548h-5p, hsa-miR-296-3p, hsa-miR-6089, hsa-miR-6787-3p, hsa-miR-4446-3p, hsa-miR-132-3p, hsa-miR-548ac, hsa-miR-30c-5p, hsa-miR-210-3p, hsa-miR-4423-5p, hsa-miR-181b-5p, hsa-miR-196a-3p, hsa-miR-371b-5p, hsa-miR-548b-5p, hsa-let-7b-5p, hsa-miR-373-3p, hsa-miR-548w,
hsa-miR-4538, hsa-miR-3649, hsa-miR-6722-5p, hsa-miR-4697-5p, hsa-miR-487a-5p, hsa-miR-4649-3p, hsa-miR-1275, hsa-miR-4781-3p, hsa-miR-5001-5p, hsa-miR-19a-3p, hsa-miR-5193, hsa-miR-372-5p, hsa-miR-7162-5p, hsa-miR-181a-5p, hsa-miR-200c-3p, hsa-miR-5572, hsa-miR-373-5p, hsa-miR-188-3p, hsa-miR-450a-2-3p, hsa-miR-4732-3p, hsa-miR-6846-3p, hsa-miR-3652, hsa-miR-766-3p, hsa-miR-4498, hsa-miR-128-3p,
hsa-miR-6803-5p, hsa-miR-548h-3p, hsa-miR-6070, hsa-miR-19b-3p, hsa-miR-551b-5p, hsa-miR-126-3p, hsa-miR-1237-5p, hsa-miR-544b, hsa-miR-140-3p, hsa-miR-492, hsa-miR-3200-3p, hsa-miR-6876-5p, hsa-miR-4704-3p, hsa-miR-4474-5p, hsa-miR-4453, hsa-miR-4768-3p, hsa-miR-6744-3p, hsa-miR-6859-3p, hsa-miR-4665-5p, hsa-miR-548au-5p, hsa-miR-548b-3p, hsa-miR-7157-3p, hsa-miR-6501-3p, hsa-miR-122-5p, hsa-miR-548bb-5p,
hsa-miR-9-5p, hsa-miR-4476, hsa-miR-1184, hsa-miR-548y, hsa-miR-4488, hsa-miR-143-5p, hsa-miR-1-3p, hsa-miR-26a-5p, hsa-miR-199a-5p, hsa-miR-2276-3p, hsa-miR-4696, hsa-miR-5008-3p, hsa-miR-550a-3-5p, hsa-miR-6791-3p, hsa-miR-543, hsa-miR-331-3p, hsa-miR-520c-3p, hsa-miR-6845-3p, hsa-miR-6796-3p, hsa-miR-5693, hsa-miR-217-5p, hsa-miR-6509-3p, hsa-miR-548z, hsa-miR-1266-3p, hsa-miR-6810-3p,
hsa-miR-23b-3p, hsa-miR-149-5p, hsa-miR-4430, hsa-miR-93-5p, hsa-miR-5698, hsa-miR-92a-3p, hsa-miR-4260, hsa-miR-3941, hsa-miR-29c-3p, hsa-miR-6829-3p, hsa-miR-27b-3p, hsa-miR-6751-5p, hsa-miR-6747-3p, hsa-miR-6801-3p, hsa-miR-1976, hsa-miR-6736-3p, hsa-miR-199b-5p, hsa-miR-449a, hsa-miR-6737-3p, hsa-miR-202-5p, hsa-miR-7109-3p, hsa-miR-329-3p, hsa-miR-548i, hsa-miR-5001-3p, hsa-miR-4279,
hsa-miR-3190-5p, hsa-miR-22-3p, hsa-miR-487b-5p, hsa-miR-7110-3p, hsa-miR-6849-3p, hsa-miR-140-5p, hsa-miR-4750-3p, hsa-miR-107, hsa-miR-133b, hsa-miR-4757-5p, hsa-miR-216a-5p, hsa-miR-548as-5p, hsa-miR-532-3p, hsa-miR-3135a, hsa-miR-505-5p, hsa-miR-504-3p, hsa-miR-6727-3p, hsa-miR-548bb-3p, hsa-miR-221-3p, hsa-miR-548ak, hsa-miR-25-3p, hsa-miR-550a-5p, hsa-miR-103a-3p, hsa-miR-548n, hsa-miR-4432,
hsa-miR-451b, hsa-miR-7109-5p, hsa-miR-3918, hsa-miR-138-5p, hsa-miR-6889-3p, hsa-miR-3135b, hsa-miR-548ab, hsa-miR-34a-3p, hsa-miR-6847-5p, hsa-miR-516b-3p, hsa-miR-337-3p, hsa-miR-4257, hsa-miR-4492, hsa-miR-548ar-5p, hsa-miR-4436b-5p, hsa-miR-6878-3p, hsa-miR-148a-3p, hsa-miR-633, hsa-miR-193b-3p, hsa-miR-6836-3p, hsa-miR-17-5p, hsa-miR-548at-5p, hsa-miR-449b-5p, hsa-miR-548ad-5p, hsa-miR-548d-3p,
hsa-miR-548d-5p, hsa-miR-6720-5p, hsa-miR-513a-5p, hsa-miR-603, hsa-miR-34a-5p, hsa-miR-6848-5p, hsa-miR-548s, hsa-miR-362-3p, hsa-miR-215-5p, hsa-miR-483-5p, hsa-miR-877-3p, hsa-miR-6778-3p, hsa-miR-4722-3p, hsa-miR-8485, hsa-miR-548j-5p, hsa-miR-6892-3p, hsa-miR-6499-3p, hsa-miR-744-3p, hsa-miR-5197-3p, hsa-miR-1306-5p, hsa-miR-559, hsa-miR-548am-5p, hsa-miR-3194-3p, hsa-miR-4433a-3p, hsa-let-7c-5p,
hsa-miR-1247-3p, hsa-miR-762, hsa-miR-642a-5p, hsa-miR-3926, hsa-miR-4789-3p, hsa-miR-124-3p, hsa-miR-5196-3p, hsa-miR-548ay-5p, hsa-miR-548a-5p, hsa-miR-508-5p, hsa-miR-192-5p, hsa-miR-2276-5p, hsa-miR-4330

microRNA set: UV-damage excision repair (GO:0070914)
